# Hereditary spastic paraplegia

Organism: Homo sapiens
Source: Human Protein Atlas

Genes (73):
- HSPD1 (heat shock protein family D (Hsp60) member 1)
- KIF5A (kinesin family member 5A)
- SPG21 (SPG21 abhydrolase domain containing, maspardin)
- CAPN1 (calpain 1)
- IBA57 (iron-sulfur cluster assembly factor IBA57)
- C19orf12 (chromosome 19 open reading frame 12)
- AMFR (autocrine motility factor receptor)
- CPT1C (carnitine palmitoyltransferase 1C)
- WASHC5 (WASH complex subunit 5)
- TFG (trafficking from ER to golgi regulator)
- REEP1 (receptor accessory protein 1)
- SPG11 (SPG11 vesicle trafficking associated, spatacsin)
- DDHD1 (DDHD domain containing 1)
- UCHL1 (ubiquitin C-terminal hydrolase L1)
- ATL1 (atlastin GTPase 1)
- AMPD2 (adenosine monophosphate deaminase 2)
- GBA2 (glucosylceramidase beta 2)
- FICD (FIC domain protein adenylyltransferase)
- FA2H (fatty acid 2-hydroxylase)
- ATP13A2 (ATPase cation transporting 13A2)
- ARL6IP1 (ARL6 interacting reticulophagy regulator 1)
- KPNA3 (karyopherin subunit alpha 3)
- CYP2U1 (cytochrome P450 family 2 subfamily U member 1)
- HACE1 (HECT domain and ankyrin repeat containing E3 ubiquitin protein ligase 1)
- NIPA1 (NIPA magnesium transporter 1)
- GJC2 (gap junction protein gamma 2)
- UBAP1 (ubiquitin associated protein 1)
- AP5Z1 (adaptor related protein complex 5 subunit zeta 1)
- NT5C2 (5'-nucleotidase, cytosolic II)
- PI4KA (phosphatidylinositol 4-kinase alpha)
- SPG7 (SPG7 matrix AAA peptidase subunit, paraplegin)
- MARS1 (methionyl-tRNA synthetase 1)
- ZFYVE26 (zinc finger FYVE-type containing 26)
- B4GALNT1 (beta-1,4-N-acetyl-galactosaminyltransferase 1)
- SPTAN1 (spectrin alpha, non-erythrocytic 1)
- PLP1 (proteolipid protein 1)
- ALDH18A1 (aldehyde dehydrogenase 18 family member A1)
- AP4B1 (adaptor related protein complex 4 subunit beta 1)
- REEP2 (receptor accessory protein 2)
- PCYT2 (phosphate cytidylyltransferase 2, ethanolamine)
- VPS37A (VPS37A subunit of ESCRT-I)
- AP4M1 (adaptor related protein complex 4 subunit mu 1)
- ERLIN1 (ER lipid raft associated 1)
- SELENOI (selenoprotein I)
- DDHD2 (DDHD domain containing 2)
- NFU1 (NFU1 iron-sulfur cluster scaffold)
- KIF1A (kinesin family member 1A)
- SLC33A1 (solute carrier family 33 member 1)
- SPTSSA (serine palmitoyltransferase small subunit A)
- TMEM63C (transmembrane protein 63C)
- BSCL2 (BSCL2 lipid droplet biogenesis associated, seipin)
- L1CAM (L1 cell adhesion molecule)
- SPART (spartin)
- SPAST (spastin)
- HPDL (4-hydroxyphenylpyruvate dioxygenase like)
- AP4E1 (adaptor related protein complex 4 subunit epsilon 1)
- ERLIN2 (ER lipid raft associated 2)
- DSTYK (dual serine/threonine and tyrosine protein kinase)
- MTRFR (mitochondrial translation release factor in rescue)
- RTN2 (reticulon 2)
- ENTPD1 (ectonucleoside triphosphate diphosphohydrolase 1)
- MAG (myelin associated glycoprotein)
- CYP7B1 (cytochrome P450 family 7 subfamily B member 1)
- FARS2 (phenylalanyl-tRNA synthetase 2, mitochondrial)
- AP4S1 (adaptor related protein complex 4 subunit sigma 1)
- KIDINS220 (kinase D interacting substrate 220)
- RNF170 (ring finger protein 170)
- KLC2 (kinesin light chain 2)
- ZFYVE27 (zinc finger FYVE-type containing 27)
- PNPLA6 (patatin like domain 6, lysophospholipase)
- TECPR2 (tectonin beta-propeller repeat containing 2)
- ABHD16A (abhydrolase domain containing 16A, phospholipase)
- ATP5MC3 (ATP synthase membrane subunit c locus 3)
